skin carcinoma
Homo sapiens, DISEASES (Jensen lab), experiments channel; confidence from 1 to 5

A skin cancer that is located in tissues of the skin and develops from epithelial cells.

Identifier: DOID:3451
Synonyms: carcinoma of skin; keratinocyte carcinoma; non-melanoma skin carcinoma
Parent terms: is a carcinoma; is a skin cancer
Child terms with annotated genes: basal cell carcinoma (309)

Genes annotated directly: confidence 1, TIGA (34):
- CPNE1 (copine 1)
- PHF20 (PHD finger protein 20)
- KDM6B (lysine demethylase 6B)
- SPAG4 (sperm associated antigen 4)
- BPIFB2 (BPI fold containing family B member 2)
- TRPC4AP (transient receptor potential cation channel subfamily C member 4 associated protein)
- SNTA1 (syntrophin alpha 1)
- CBFA2T2 (CBFA2/RUNX1 partner transcriptional co-repressor 2)
- NFS1 (NFS1 cysteine desulfurase)
- BPIFB3 (BPI fold containing family B member 3)
- NAA38 (N-alpha-acetyltransferase 38, NatC auxiliary subunit)
- RBM12 (RNA binding motif protein 12)
- MMP24 (matrix metallopeptidase 24)
- CEP250 (centrosomal protein 250)
- CDK5RAP1 (CDK5RAP1 mitochondrial tRNA methylthiotransferase)
- ROMO1 (reactive oxygen species modulator 1)
- BPIFA2 (BPI fold containing family A member 2)
- BPIFB6 (BPI fold containing family B member 6)
- GSS (glutathione synthetase)
- RBM39 (RNA binding motif protein 39)
- PROCR (protein C receptor)
- MYH7B (myosin heavy chain 7B)
- CHD3 (chromodomain helicase DNA binding protein 3)
- SUN5 (Sad1 and UNC84 domain containing 5)
- CYB5D1 (cytochrome b5 domain containing 1)
- ACSF3 (acyl-CoA synthetase family member 3)
- CDH15 (cadherin 15)
- GGT7 (gamma-glutamyltransferase 7)
- EIF6 (eukaryotic translation initiation factor 6)
- GDF5 (growth differentiation factor 5)
- MMP24OS (MMP24 opposite strand)
- BPIFB4 (BPI fold containing family B member 4)
- SLC22A31 (solute carrier family 22 member 31)
- TMEM88 (transmembrane protein 88)

Genes annotated directly: confidence 2, TIGA (14):
- ACSS2 (acyl-CoA synthetase short chain family member 2)
- ANKRD11 (ankyrin repeat domain 11)
- CHMP4B (charged multivesicular body protein 4B)
- E2F1 (E2F transcription factor 1)
- MAP1LC3A (microtubule associated protein 1 light chain 3 alpha)
- NCOA6 (nuclear receptor coactivator 6)
- NECAB3 (N-terminal EF-hand calcium binding protein 3)
- PIGU (phosphatidylinositol glycan anchor biosynthesis class U)
- PXMP4 (peroxisomal membrane protein 4)
- SACK1C (scaffolding CK1 anchoring protein C)
- TP53INP2 (tumor protein p53 inducible nuclear protein 2)
- UQCC1 (ubiquinol-cytochrome c reductase complex assembly factor 1)
- ZNF341 (zinc finger protein 341)
- ZNF778 (zinc finger protein 778)

Further genes annotated to more specific terms (300):
AAR2, ABCA7, ADAM15, ADAMTS12, ADM5, ALKBH5, AMACR, AP4B1, AP5B1, ARHGAP45, ARHGEF10L, ARNT, ARRDC5, ASTN2, ATP11A, ATP1B2, BACH2, BAD, BATF, BCAS4, BCL2L12, BCL2L15, BECN2, BNC2, BRCA2,
BTLA, C11orf68, C1QTNF3, C2, CABS1, CASP10, CASP8, CATSPERZ, CCDC85B, CCDC88B, CCHCR1, CCR6, CD200, CD68, CDK10, CDKN2A, CDKN2B, CDYL, CELF2, CENPBD1P, CEP43, CFB, CFL1, CFLAR, CHMP1A,
CHN2, CKS1B, CLPTM1L, CNN2, COLEC10, COX6C, CPNE7, CPT1C, CPVL, CSN3, CTLA4, CTSH, CTSK, CTSS, CTSW, CUX1, CYP1B1, CYRIA, DBNDD1, DCBLD2, DCLRE1B, DCST1, DCST2, DEF8, DMRT1,
DMRTA1, DNAH2, DPEP1, DRAP1, DRC4, DRG2, DUSP22, E2F6, EDEM2, EFCAB8, EFEMP2, EFNA3, EFNA4, EFNB3, EHMT2, EIF2S2, EIF4A1, EIF4E3, EPB41L1, ESRRA, EXO1, EXOC2, FANCA, FBXO43, FDCSP,
FEM1A, FGF10, FIBP, FKBP2, FLACC1, FLAD1, FLII, FOSL1, FOXP1, FRMD4A, FRY, FXR2, GID4, GOLPH3L, GPR137, GPR18, GPR183, GPX4, GREB1, GRIN3B, GRM5, HAUS6, HDAC7, HERC2, HIPK1,
HLA-B, HLA-C, HLA-DOB, HLA-DQA1, HLA-DQA2, HLA-DQB2, HLA-DRB1, HLA-DRB5, HORMAD1, HSPA1A, HSPA1B, HSPA1L, HUS1B, ICOS, IKZF1, IRF3, IRF4, JDP2, KANK1, KAT5, KCNK4, KRT5, KRT6A, KRT6B, KRT6C,
KRT71, KRT72, KRT73, KRT74, KRT75, LENEP, LINC03041, LLGL1, LPP, LSM2, LYRM4, MAL2, MC1R, MCF2L, MORF4L1, MPDU1, MSH5, MTAP, MUS81, MYL10, MYO15A, N4BP2L1, N4BP2L2, NELFE, NEU1,
NOSIP, NOX4, OCA2, ODAM, OVOL1, PADI4, PADI6, PARD6B, PBXIP1, PDE6A, PEBP4, PHTF1, PIK3R1, PLCB3, PLIN2, PLIN3, PMVK, POLR2E, POU5F1, PPARGC1B, PPP1R14B, PRDM7, PRDX5, PRMT1, PRPF18,
PRR12, PRR27, PRRG2, PTPN22, PYGO2, RAET1L, RALY, RAPGEF3, RASGRF1, RCC2, RGS22, RHOBTB2, RHOU, RIPK4, RIPOR3, RMDN2, RNASEH2C, RNASET2, ROCK2, RPL13, RPP40, RPS6KA2, RPS6KA4, RRAGA, RRAS,
RSBN1, RXFP3, SAPCD1, SART1, SAT2, SAXO1, SBNO2, SCAF1, SENP3, SH3PXD2A, SHBG, SHC1, SLC44A4, SLC45A2, SLC48A1, SLC6A18, SLC6A19, SLC6A3, SLC9C1, SLK, SMC2, SMR3A, SNX13, SNX32, SOX15,
SPATA2L, SPATA33, SPG7, SPIRE2, SPMIP7, ST3GAL6, STK11, STK35, STN1, STRADB, TCF19, TCF25, TERT, TGM3, TGM6, THNSL2, TICAM1, TM9SF2, TMEM106C, TMEM259, TNFRSF10B, TNFRSF10C, TNS3, TP53, TRAK2,
TRIM32, TRMT112, TRPS1, TSGA10IP, TSKS, TSPYL5, TUBB3, TYR, UBAC2, UHRF1, ULBP1, ULBP2, ULBP3, VARS1, VPS9D1, VWA7, WDR64, WRAP53, ZAR1L, ZBTB10, ZBTB12, ZBTB7B, ZNF276, ZNF365, ZPBP
